detoxification of zinc ion (GO:0010312)
Mus musculus, miEAA, GO Annotations indirect mature

microRNAs (10):
- mmu-miR-425-5p
- mmu-miR-466i-5p
- mmu-miR-466l-5p
- mmu-miR-466d-5p
- mmu-miR-9-5p
- mmu-miR-466k
- mmu-miR-26a-5p
- mmu-miR-758-3p
- mmu-miR-34b-5p
- mmu-miR-24-3p
